PMC2442866-pone.0002596.s002.xls-Down-Gene
Homo sapiens, Enrichr library Rummagene signatures

Study: PMC2442866
Set type: gene sets mined from supplementary tables of open-access papers
Resource: https://rummagene.com/

Labelled down (159):
ACKR5, ACVRL1, ADCY8, ADGRL3, ADRB2, AJUBA, ALDH6A1, ANGPT1, APP, ARHGAP5, ARL3, BDNF, BMP4, BMX, BPGM, BPIFA1, CCKAR, CD81, CDH11, CDH5, CDKL2, CHN1, COL4A4, COX4I2, COX6A2,
CRIM1, CSRP3, CYP2E1, CYP2S1, DAPK2, DDC, DGKG, DMD, DPEP1, DPP4, DUSP14, EFNA1, EFNA3, EFNB1, EFNB2, EIF4A2, ENG, EPHB4, EPHX1, EPHX2, ESRRG, FABP1, FABP3, FARP2, FBXO21,
FGF1, FGF18, FGF7, FLT1, FMO1, FXYD1, FZD2, GFRA2, GMFB, GNMT, GRB7, GRIA1, GSTA1, GSTA2, GSTA3, GSTA5, GSTM1, GSTM2, GSTM3, GSTM5, GSTZ1, GUCY1A1, GUCY1B1, HEY1, HOXA5,
HS3ST1, HSD11B1, ICAM2, ID1, IGFBP3, IMPA1, KDR, KIF3C, KLF9, LAMA3, LEPR, LPAR3, LTBP4, MAPT, MED6, MEIS1, MEOX2, MID2, MYBPC3, MYH6, MYL4, MYL7, MYO6, NDRG2, NDST1,
NECTIN3, NEDD4, NFIB, NGEF, NHERF2, NOX4, NPR3, NRN1, OCLN, OGN, OTC, PDE3A, PDE9A, PGAM2, PGRMC1, PJA2, PKIA, PLOD2, PLPP1, PMP22, PON1, POR, PPP3CA, PRKAA2, PTGFR,
RABAC1, RAPGEF4, RYR2, S100G, SALL2, SCHIP1, SCN7A, SCNN1B, SCNN1G, SDC2, SELENBP1, SEMA3E, SEMA6D, SLC22A7, SLC29A1, SNAI2, SPOCK2, ST3GAL3, STXBP1, SURF1, TIE1, TM7SF3, TNFRSF19, TNNI3, TNNT2,
TTN, TXNIP, ULK2, VEGFD, VSNL1, VTN, WNT3A, XPC, YAP1
